Organism: Rattus norvegicus
Source: Gene Ontology annotations
Aspect: biological process
Evidence codes: IEA electronic annotation; ISO sequence orthology

Genes annotated directly (3):
- Gli3 (GLI family zinc finger 3): involved in, IEA; ISO
- Ihh (Indian hedgehog signaling molecule): involved in, IEA; ISO
- Shh (sonic hedgehog signaling molecule): acts upstream of or within, ISO

Further genes annotated to more specific terms (29):
Anxa1, Ascl2, Bcl6, Cbfb, Cd69, Foxp3, Hlx, Hmgb1, Il2, Il4, Il4r, Jak3, Lgals1, Loxl3, Pf4, Rc3h1, Rc3h2, Runx1, Runx3, Slc4a2, Smad7, Socs1, Socs5, Stat5a, Tbx21,
Tnfsf18, Tnfsf4, Zbtb7b, Zc3h12a

GO term: negative regulation of alpha-beta T cell differentiation
Any process that stops, prevents, or reduces the frequency, rate or extent of alpha-beta T cell differentiation.
Identifier: GO:0046639
Synonyms: down regulation of alpha-beta T cell differentiation; down-regulation of alpha-beta T cell differentiation; downregulation of alpha-beta T cell differentiation; negative regulation of alpha-beta T lymphocyte differentiation; negative regulation of alpha-beta T-cell differentiation; negative regulation of alpha-beta T-lymphocyte differentiation
Parent terms: is a negative regulation of T cell differentiation; is a negative regulation of alpha-beta T cell activation; is a regulation of alpha-beta T cell differentiation
Regulates: negatively regulates alpha-beta T cell differentiation
Child terms with annotated genes: negative regulation of CD4-positive, alpha-beta T cell differentiation (27); negative regulation of CD8-positive, alpha-beta T cell differentiation (3)
